# plasma lipoprotein particle assembly

Organism: Macaca mulatta
Source: Gene Ontology annotations
Aspect: biological process
Evidence codes: IEA electronic annotation

The non-covalent aggregation and arrangement of proteins and lipids to form a plasma lipoprotein particle.

Genes annotated directly (1):
- MTTP (microsomal triglyceride transfer protein): involved in, IEA

Further genes annotated to more specific terms (13):
- APOB (apolipoprotein B)
- ABCA7 (ATP binding cassette subfamily A member 7)
- LPCAT3 (lysophosphatidylcholine acyltransferase 3)
- CIDEB (cell death inducing DFFA like effector b)
- APOM (apolipoprotein M)
- ACSL3 (acyl-CoA synthetase long chain family member 3)
- APOA2 (apolipoprotein A2)
- APOE (apolipoprotein E)
- APOA1 (apolipoprotein A1)
- SOAT2 (sterol O-acyltransferase 2)
- DGAT1 (diacylglycerol O-acyltransferase 1)
- ABCA1 (ATP binding cassette subfamily A member 1)
- SOAT1 (sterol O-acyltransferase 1)

Identifier: GO:0034377
Parent terms: is a protein-lipid complex assembly; is a plasma lipoprotein particle organization; part of regulation of plasma lipoprotein particle levels
Child terms with annotated genes: chylomicron assembly (1); very-low-density lipoprotein particle assembly (7); high-density lipoprotein particle assembly (6)
